Organism: Mus musculus
Source: miEAA, GO Annotations indirect mature

microRNAs (21):
mmu-miR-204-5p mmu-miR-124-5p mmu-miR-34a-5p mmu-miR-181a-5p mmu-miR-136-5p mmu-let-7b-5p mmu-miR-30e-5p mmu-miR-223-3p mmu-miR-9-5p mmu-miR-124-3p mmu-miR-149-5p mmu-miR-324-3p mmu-miR-425-5p mmu-miR-146b-5p mmu-miR-7b-5p mmu-miR-26a-5p mmu-miR-758-3p mmu-miR-343 mmu-miR-1969 mmu-miR-3473c mmu-miR-340-5p

microRNA set: cellular response to brain-derived neurotrophic factor stimulus (GO:1990416)
